Organism: Homo sapiens
Source: miEAA, miRTarBase mature

microRNAs (1):
hsa-miR-218-5p

microRNA set: FSHR
